Gene list: PMC10119310-41598 2023 33059 MOESM4 ESM.xlsx-KEGG-geneset-MAP2K7 MAP2K7
Species: Homo sapiens
Database: Enrichr library Rummagene kinases
Study: PMC10119310
Set type: gene sets mined from supplementary tables of open-access papers
Resource: https://rummagene.com/

Genes (115):
CREB3L3, TAB1, PPT2, BCL2L1, LILRB2, LILRB5, CRK, PEX10, ITGA8, PIK3CA, DDB1, LILRA6, HLA-DRB3, UQCRC1, PRKCA, GNAI1, CLDN10, IFNA7, HBEGF, G6PC1, IFNA13, ALDH3B2, ITGA2, PIK3R1, MAP2K2,
ADCY5, EHHADH, KIR2DS5, KIR2DL5A, CALML3, CAMK2A, YWHAE, KIR3DL1, ARAP2, RPL12, SPRED2, CXCL6, KIR2DL3, HLA-DQA2, IFNA10, CALM3, CTNNB1, LAMA2, NRXN1, KIR2DL5B, PRKAR1B, PLPP2, YWHAG, MYH10, HLA-DRB4,
KIR2DS1, IFNA6, DHX15, PIK3R3, E2F2, KCNMA1, CD44, ADCY2, IFNA4, AR, LILRA3, ERN1, IFNA17, KIR3DL2, KIR2DL4, ACTN4, BTK, CCND2, IFNA21, GNB3, KIR2DL2, KIR2DS2, KIR2DS3, OR7A2P, KIR3DS1,
C1QB, HLA-DRB1, IL1B, ADCY8, LILRA1, KIR2DL1, IFNA14, UPP2, IFNA5, CXCL5, PIN1, LILRA4, DCC, MYH3, C3AR1, IFNA2, KIR2DS4, COX8A, SMAD6, CARD11, MAP2K1, KIR3DL3, PGM1, CDKN1A, LILRA2,
E2F3, GNAQ, UGT2A1, HLA-DRB5, DUSP10, IFNA8, YES1, HLA-DQA1, GUCY1A2, KIR3DP1, KIR2DP1, IFNA16, COX7C, IFNA1, LILRB1
